HPOB
Homo sapiens, Probes & Drugs

Targets (8):
- HDAC1 (histone deacetylase 1): biochemical pActivity 5.54; cellular pActivity 5.68
- HDAC10 (histone deacetylase 10): biochemical pActivity 5.52; cellular pActivity 6.5
- HDAC2 (histone deacetylase 2): biochemical pActivity 5.36
- HDAC3 (histone deacetylase 3): biochemical pActivity 5.77
- HDAC4 (histone deacetylase 4): biochemical pActivity 5.77
- HDAC6 (histone deacetylase 6): biochemical pActivity 7.25; cellular pActivity 7.0
- HDAC8 (histone deacetylase 8): biochemical pActivity 5.55; cellular pActivity 5.55
- NCOR2 (nuclear receptor corepressor 2): cellular pActivity 5.77
